# decreased splenocyte proliferation

Organism: Mus musculus
Source: Mouse Genome Informatics, Mammalian Phenotype annotations of single-gene genotypes

reduction in the expansion rate of a splenocyte cell population by cell division

Genes whose perturbation gives this phenotype (18):
- Apex2 (apurinic/apyrimidinic endonuclease 2): Apex2<tm1Yun>/Y PMID:15319281
- Bmi1 (Bmi1 proto-oncogene, polycomb ring finger): Bmi1<tm1Brn>/Bmi1<tm1Brn> PMID:7926765
- Cbx2 (chromobox 2): Cbx2<tm1Cim>/Cbx2<tm1Cim> PMID:9043087
- Ccr2 (C-C motif chemokine receptor 2): Ccr2<tm1Ifc>/Ccr2<tm1Ifc> PMID:11015448
- Cd247 (CD247 antigen): Cd247<tm1Mhu>/Cd247<tm1Mhu> PMID:8223495
- Chi3l1 (chitinase 3 like 1): Chi3l1<tm1Eli>/Chi3l1<tm1Eli> PMID:19414556
- Crlf2 (cytokine receptor-like factor 2): Crlf2<tm1Wjl>/Crlf2<tm1Wjl> PMID:16172260
- Ctc1 (CTS telomere maintenance complex component 1): Ctc1<tm1.1Schg>/Ctc1<tm1.1Schg> PMID:22531781
- Cxcl10 (C-X-C motif chemokine ligand 10): Cxcl10<tm1Adl>/Cxcl10<tm1Adl> PMID:11907072
- Il2 (interleukin 2): Il2<tm1Hor>/Il2<tm1Hor> PMID:12244156
- Mtor (mechanistic target of rapamycin kinase): Mtor<tm1Lgm>/Mtor<tm1Lgm> PMID:21079150
- Ntan1 (N-terminal Asn amidase): Ntan1<tm1Avar>/Ntan1<tm1Avar> PMID:10805755
- Prkcq (protein kinase C, theta): Prkcq<tm1Litt>/Prkcq<tm1Litt> PMID:16493044
- Ticam1 (TIR domain containing adaptor molecule 1): Ticam1<tm1Aki>/Ticam1<tm1Aki> PMID:12855817
- Tlr2 (toll-like receptor 2): Tlr2<tm1Kir>/Tlr2<tm1Kir> PMID:17353199
- Tlr7 (toll-like receptor 7): Tlr7<tm1Flv>/Y PMID:17997333
- Tnfsf14 (tumor necrosis factor (ligand) superfamily, member 14): Tnfsf14<tm1Kpf>/Tnfsf14<tm1Kpf> PMID:12070288
- Vdr (vitamin D (1,25-dihydroxyvitamin D3) receptor): Vdr<tm1Ska>/Vdr<tm1Ska> PMID:11697802

Identifier: MP:0009335
Synonyms: decreased spleen cell proliferation; reduced spleen cell proliferation; reduced splenocyte proliferation
Parent terms: is a decreased cell proliferation; is a abnormal splenocyte proliferation
